venous malformation
Homo sapiens, Harmonizome dataset HPO Gene-Disease Associations

A vascular malformation resulting from a developmental error of venous tissue composed of dysmorphic channels lined by flattened endothelium and exhibiting slow turnover. A venous malformation may present as a blue patch on the skin ranging to a soft blue mass. Venous malformations are easily compressible and usually swell in thewhen venous pressure increases (e.g., when held in a dependent position or when a child cries). They may be relatively localized or quite extensive within an anatomic region. (Human Phenotype Ontology, HP_0012721)

Link: http://compbio.charite.de/hpoweb/showterm?id=HP:0012721
Set type: phenotype
Association: gene-phenotype associations by mapping disease genes to disease phenotypes
Measurement: association by data aggregation

Genes (1):
- AKT1 (AKT serine/threonine kinase 1)
